Organism: Homo sapiens
Source: CellMarker 2.0
Tissue: Peripheral blood
Condition: Leukemia

Marker genes (1):
- CD8A (CD8 subunit alpha): experiment (PMID 31792411)

Cell type: Cytotoxic T cell, Peripheral blood, Leukemia
Cell Ontology: CL:0000910
Papers: Single-cell multiomic analysis identifies regulatory programs in mixed-phenotype acute leukemia. Nature biotechnology 2019 (PMID 31792411)
